Organism: Schizosaccharomyces pombe
Source: PomBase single-locus phenotype annotations

Genes whose perturbation gives this phenotype (1):
- atf1 (Atf-CREB family transcription factor Atf1): atf1delta (deletion, cell growth assay) PMID:9154834

Phenotype: normal viability following cellular response to methyl methanesulfonate
A cell population phenotype in which a normal proportion of cells in the population remains viable after exposure to methyl methanesulfonate.
Identifier: FYPO:0004663
Synonyms: normal cell population viability following cellular response to methyl methanesulfonate; normal viability following cellular response to methyl methanesulphonate; normal viability following cellular response to MMS; normal viability following MMS exposure
Parent terms: is a normal phenotype; is a cell population viability
